# hsa-miR-6772-3p

Organism: Homo sapiens
Source: DIANA-TarBase v9

Targets supported by qCLASH (1):
- PARD6B (par-6 family cell polarity regulator beta)
